Organism: Homo sapiens
Source: CellMarker 2.0
Tissue: Undefined
Condition: pan-cancer

Marker genes (1):
- ALDH: review (PMID 32926633)

Cell type: Cancer stem cell, Undefined, pan-cancer
Papers: Cancer Immunotherapy via Targeting Cancer Stem Cells Using Vaccine Nanodiscs. Nano letters 2020 (PMID 32926633)
